# Enhanced Behavioral Response To Xenobiotic MP:0009746

Organism: Mus musculus
Source: Enrichr library MGI Mammalian Phenotype Level 4 2024
Set type: genes associated with a phenotype
Resource: http://www.informatics.jax.org/

Genes (21):
Cacna1a, Lyst, Bace1, Sod1, Pnoc, Slc6a4, Ryr1, Nr4a2, Htr2c, Clcn3, Dlgap3, Adh7, Lmtk3, Drd2, Gabrg2, Slitrk5, Sipa1l1, Slc6a1, Pde11a, Cyp2e1, Cyp1a2
